Anopheles coluzzii: curated Gene Ontology annotations
Source: UniProt-GOA
Evidence codes: ISS sequence or structural similarity

plasma membrane (cellular component, GO:0005886)
- Ir76b (Ionotropic receptor coreceptor Ir76b): located in, ISS
